GO term: ethanolamine kinase activity
Species: Homo sapiens
Database: Gene Ontology annotations
Description: Catalysis of the reaction: ATP + ethanolamine = ADP + 2 H+ + phosphoethanolamine.
Identifier: GO:0004305
Parent terms: is a kinase activity; is a phosphotransferase activity, alcohol group as acceptor
Aspect: molecular function
Evidence codes: EXP inferred from experiment; IBA biological aspect of ancestor; IDA direct assay; IEA electronic annotation

Genes annotated directly (4):
- CHKB (choline kinase beta): enables, IDA PMID:19915674; IEA; IBA
- ETNK2 (ethanolamine kinase 2): enables, IEA; IBA
- CHKA (choline kinase alpha): enables, EXP PMID:17007874; IDA PMID:19915674; IDA (part of phosphatidylethanolamine biosynthetic process; occurs in cytosol) PMID:19915674; IEA; 1 more
- ETNK1 (ethanolamine kinase 1): enables, IDA PMID:11044454; IEA; IBA
